# SNU245

Organism: Homo sapiens
Source: Harmonizome dataset CCLE Cell Line Gene Mutation Profiles
Set type: cell line
Association: gene-cell line associations by mutation of gene in cell line
Measurement: gene mutation by hybrid capture sequencing

cell line derived from biliary_tract (Cancer Cell Line Encyclopedia)

Genes (86):
ADAM28 ABCC4 HIF1A TEK BMP4 MYLK TRIB2 UNC13C MAP3K1 STYK1 ITPR2 ALPK1 CEP43 MAP3K11 SMAD4 IL1R2 HSP90B1 FANCA MAP3K14 FURIN DAXX PIK3C2G LRP1B DLC1 FLI1
VEGFC CARD14 DYRK1A FOS FOXP1 FOXE1 DDR2 ADGRG4 BIRC6 NEK3 SRSF3 PDE4DIP NR1H2 MAML3 RECQL4 SGK1 TP53 HERC2 NCAM1 FGFR2 PRKDC AMER1 STK31 TRPS1 PRKG1
PLD1 NPR1 RPS6KA5 RIMS2 EPHA4 MAPKAPK3 NUP153 EPHA6 EGF CACNB2 PAX3 MYBL2 PRKCA CTBP2 RPS6KL1 LTO1 HNF1A PRKCH PLCB2 GUCY2C AKAP12 GRIA3 AURKC FN1 ALS2
ILK PIK3C2A NLRP10 NFIA KLK7 PGR CLTCL1 AKAP9 TTN ERCC2 NPM1
